# Eye_CT3_retinal cone cell

Organism: Homo sapiens
Source: Harmonizome dataset HuBMAP ASCT+B Augmented with RNA-seq Coexpression
Set type: cell type
Association: gene-cell type associations from curated genetic association studies
Measurement: association by various assays and literature curation

Genes (9):
- ARR3 (arrestin 3)
- GNAT2 (G protein subunit alpha transducin 2)
- GNGT2 (G protein subunit gamma transducin 2)
- GUCA1A (guanylate cyclase activator 1A)
- OPN1LW (opsin 1, long wave sensitive)
- OPN1MW (opsin 1, medium wave sensitive)
- OPN1SW (opsin 1, short wave sensitive)
- PDE6H (phosphodiesterase 6H)
- RCVRN (recoverin)
